Gene set: brain vacuoles
Species: Mus musculus (genes given as human orthologs)
Database: Harmonizome dataset MPO Gene-Phenotype Associations
Description: the abnormal presence of cavities or fluid-filled vesicles in the soma of brain cells, often indicative of spongiosis or other pathological states (Mammalian Phenotype Ontology, MP_0008025)
Link: http://www.informatics.jax.org/searches/Phat.cgi?id=MP:0008025
Set type: phenotype
Association: gene-phenotype associations from phenotyping studies of knockout mice
Measurement: association by various assays depending on phenotype

Genes (19):
SOD2 PDE6A ATRN MGRN1 PEPD PRKN MAN2C1 ASPA DCR IDS CLCN2 PRNP NDUFS4 PIKFYVE SLC17A5 PRKAB1 LYNX1 COQ9 PDE4B
